GO term: pyrimidine ribonucleotide salvage
Species: Canis lupus familiaris
Database: Gene Ontology annotations
Description: The pathway by which pyrimidine bases or pyrimidine ribonucleosides from pyrimidine nucleotide breakdown are converted back to pyrimidine ribonucleotides. The salvage pathway is important where there is no de novo pyrimidine nucleotide biosynthesis.
Identifier: GO:0010138
Parent terms: is a pyrimidine ribonucleotide biosynthetic process; is a pyrimidine nucleotide salvage
Child terms with annotated genes: UMP salvage (3); CTP salvage (3)
Aspect: biological process
Evidence codes: IEA electronic annotation

Genes annotated directly (1):
- NME6 (NME/NM23 nucleoside diphosphate kinase 6): involved in, IEA

Further genes annotated to more specific terms (3):
UCK2, UCKL1, UCK1
